Set: Peptidyl-tyrosine Modification (GO:0018212)
Species: Homo sapiens
Database: Enrichr library GO Biological Process 2026
Set type: genes annotated to a Gene Ontology biological process
Resource: http://www.geneontology.org/

Genes (39):
- ABI2 (abl interactor 2)
- ABI3 (ABI family member 3)
- ABL2 (ABL proto-oncogene 2, non-receptor tyrosine kinase)
- BLK (BLK proto-oncogene, Src family tyrosine kinase)
- BTK (Bruton tyrosine kinase)
- CSF1R (colony stimulating factor 1 receptor)
- DDR2 (discoidin domain receptor tyrosine kinase 2)
- DYRK1A (dual specificity tyrosine phosphorylation regulated kinase 1A)
- EFEMP1 (EGF-like fibulin extracellular matrix protein 1)
- EPHA3 (EPH receptor A3)
- EPHB2 (EPH receptor B2)
- ERBB2 (erb-b2 receptor tyrosine kinase 2)
- ERBB4 (erb-b2 receptor tyrosine kinase 4)
- FER (FER tyrosine kinase)
- FES (FES proto-oncogene, tyrosine kinase)
- FGFR1 (fibroblast growth factor receptor 1)
- FGFR2 (fibroblast growth factor receptor 2)
- FGFR4 (fibroblast growth factor receptor 4)
- FGR (FGR proto-oncogene, Src family tyrosine kinase)
- FLT1 (fms related receptor tyrosine kinase 1)
- FLT3 (fms related receptor tyrosine kinase 3)
- FLT4 (fms related receptor tyrosine kinase 4)
- FYN (FYN proto-oncogene, Src family tyrosine kinase)
- HCK (HCK proto-oncogene, Src family tyrosine kinase)
- KDR (kinase insert domain receptor)
- LYN (LYN proto-oncogene, Src family tyrosine kinase)
- NTRK1 (neurotrophic receptor tyrosine kinase 1)
- PDGFB (platelet derived growth factor subunit B)
- PDGFRA (platelet derived growth factor receptor alpha)
- PDGFRB (platelet derived growth factor receptor beta)
- PKDCC (protein kinase domain containing, cytoplasmic)
- PTK2B (protein tyrosine kinase 2 beta)
- PTPN6 (protein tyrosine phosphatase non-receptor type 6)
- SRC (SRC proto-oncogene, non-receptor tyrosine kinase)
- SRMS (src-related kinase lacking C-terminal regulatory tyrosine and N-terminal myristylation sites)
- SYK (spleen associated tyrosine kinase)
- TPST1 (tyrosylprotein sulfotransferase 1)
- TPST2 (tyrosylprotein sulfotransferase 2)
- ZAP70 (zeta chain of T cell receptor associated protein kinase 70)
